paronychia
Homo sapiens, Harmonizome dataset HPO Gene-Disease Associations

Paronychia is a nail infectious disease where there is an often-tender bacterial or fungal hand infection or foot infection due to either bacteria or fungus (Candida albicans) where the nail and skin meet at the side or the base of a finger or toe nail. The infection can start suddenly (acute paronychia) or gradually (chronic paronychia). Puss is usually present, along with gradual thickening and browning discoloration of the nail plate. (Human Disease Ontology, DOID_13117)

Link: http://compbio.charite.de/hpoweb/showterm?id=HP:0001818
Set type: phenotype
Association: gene-phenotype associations by mapping disease genes to disease phenotypes
Measurement: association by data aggregation

Genes (4):
- ADAM17 (ADAM metallopeptidase domain 17)
- SLC39A4 (solute carrier family 39 member 4)
- STAT3 (signal transducer and activator of transcription 3)
- WNK1 (WNK lysine deficient protein kinase 1)
